Transcription factor: MSGN1 (mesogenin 1)
Species: Homo sapiens
Database: ChEA3 tissue library, liver
Content: genes co-expressed with the factor in samples of this tissue

Co-expressed genes (300):
HOXB1, CRB2, ACTC1, SALL3, TMEM88, PCDH8, HAPLN1, HAND1, VRTN, CD24P4, IGLON5, PODXL, ZSCAN10, PLPPR3, RPL7P1, PTCH1, TBXT, LIN28A, ZIC3, SLC7A3, DNM1P50, PSKH2, FZD8, PMEL, PTPN5,
DNAH2, LL22NC03-75A1.9, ELOBP3, TMEFF1, GDF3, SPTBN2, CFC1, MYH10, SELENOV, APLNR, TBX20, NLRP2, RP11-810H18.1, DNMT3B, RPL31P13, PHGDH, ALOX15, SLC7A8, CACNG7, IGDCC3, GPR20, GAL3ST3, EFNB3, VANGL2, MYL7,
NID2, SLC39A2, SLC4A8, SYTL5, DRD2, DOK4, TMEM235, COL26A1, RP11-887P2.3, CTD-2224J9.8, APELA, CYB5D1, FIGNL2, OR10AG1, RP1-85D24.2, LLGL1, SALL4, NCAN, ITM2C, WFIKKN1, NAALAD2, NKX2-3, PTPN13, SAPCD2P2, TYRO3,
ANKRD63, FBN3, FGFR1, CTB-167G5.7, TRIM71, ZNF516, PRDM6, TOP3A, MAGEB17, TMEM229A, TYRP1, CCKBR, LRRN2, HCN4, SERPINB9, BRSK1, FOXI3, NPBWR2, TUB, AC004062.2, NXPH2, PITX2, NMRK2, LRATD2, ZFP42,
RP11-707E21.1, KCNQ2, HIC2, OR9H1, BUB1B-PAK6, MTATP6P4, CDKN1C, TRAV32, SYT6, ASNS, SV2A, APLP2, SOX3, ZNF423, NDRG4, ASIC2, CCDC136, COLEC12, EVX1, AC093698.4, RAB11FIP3, ANKS1A, COL18A1, DSP, RP11-168P6.2,
DPY19L2P3, AC104131.1, RP5-1022E24.6, RP11-973N13.2, RP11-747H12.4, SVEP1, KIF1A, HNRNPA0, PCMTD1P2, TUBB2B, SMARCA4, ZNF765, LAMA5, DAG1, MAB21L2, COL23A1, CDX2, PKP2, CATSPERG, TRIM6, FSHR, MRPL50P1, ZNF652P1, CRIPTOP7, ADAM19,
CERS1, RAB4B-EGLN2, PPP2R1A, NISCH, SBK1, MACROH2A2, KIF26B, MEIS3, CKB, SLC2A7, RP11-371A22.1, ADAMTS7, ATP7B, FBLN1, RP11-231C18.3, IGF2BP1, CRYGEP, ARID3B, PJA1, MEGF8, SPSB4, MSX2, SERPINH1P1, FSCN1, IGF2R,
AC092170.1, CPSF1, GPR148, TPM3P9, ALPK3, MCOLN3, SIPA1L2, GATA6, OR7E35P, SLC3A2, CCDC183, RIMS3, CRACD, RPS11P1, RP11-805F19.4, RP11-415I12.2, HTR1E, KCNA6, KLF2P1, VAT1, EFNB1, WWC3, FAM171A2, CYP4F27P, TET1,
ST8SIA2, RP11-831H9.11, CTSV, HOXC8, LAMA1, MYCN, USP11, ADGRA2, PLPPR5, MID1IP1, RCOR2, HMX1, RSPO2, EPHB3, SPINDOC, C2orf78, PHF24, FLII, MEX3D, HOXB8, NR6A1, TMEM200B, MTCO2P18, EXTL3, KMT5C,
AHNAK, RP11-1348G14.6, UBA1, TRRAP, NLGN2, SP6, GRIP1, RPS24P14, SPIN4, IGSF3, RANP7, LAMB1, RAD51L3-RFFL, ARID3A, OR4E1, SMAD9, CTC-512J12.6, TUBB, AC134915.1, SACK1F, BMF, TLN2, FREM1, MARS1, CIB2,
FGD1, FBXL19, GTF3C1, STX18, RPS3AP41, PHF21B, NLGN4X, LYPLA2P3, SEMA6A, ATOH1, TCAF1P1, JPH3, SYNGAP1, MEIS3P2, BRWD1P1, OR10V2P, OR10V1, KDR, PSD, ABL1, CYFIP1, EEF2, AC006022.4, KDM3B, TENM4,
CFAP95, FAR2P4, PGS1, POU5F1, ZNF611, RPRM, ZDHHC22, FAR2P3, GJA1, TNNI1, OTUD5, CTB-147C22.3, ENO1P4, TMEM98, SDK1, RP11-490H24.5, GNB1, ZNF589, DLG5, KIF7, WNT8A, RP11-265D20.1, ISYNA1, CTD-2278I10.6, PTPRA
